HMGN3 (high mobility group nucleosomal binding domain 3) (part 1 of 3)
Homo sapiens, TFLink, small- and large-scale evidence

Targets (8695):
AAAS, AACS, AAK1, AAMDC, AANAT, AAR2, AARS1, AARS2, AARSD1, AASDH, AATF, ABAT, ABCA2, ABCA3, ABCA5, ABCA7, ABCB10, ABCB6, ABCB9, ABCC4, ABCC5, ABCD1, ABCD3, ABCD4, ABCE1,
ABCF1, ABCF2, ABCF3, ABCG2, ABCG4, ABHD10, ABHD11, ABHD12, ABHD13, ABHD14A, ABHD14A-ACY1, ABHD14B, ABHD15, ABHD16A, ABHD17A, ABHD17B, ABHD18, ABHD2, ABHD3, ABHD4, ABHD5, ABI2, ABITRAM, ABL1, ABLIM2,
ABLIM3, ABRAXAS1, ABRAXAS2, ABT1, ABTB1, ABTB2, ACAA1, ACAA2, ACACA, ACACB, ACAD10, ACAD11, ACAD8, ACAD9, ACADM, ACADS, ACAP2, ACAP3, ACAT1, ACAT2, ACBD3, ACBD4, ACBD5, ACBD6, ACBD7,
ACD, ACE, ACER2, ACER3, ACHE, ACKR2, ACLY, ACO1, ACOT13, ACOX1, ACOX3, ACOXL, ACP1, ACP2, ACP5, ACP6, ACSF2, ACSF3, ACSL3, ACSL4, ACSL6, ACSS2, ACTB, ACTG1, ACTL6A,
ACTL6B, ACTN1, ACTN3, ACTN4, ACTR10, ACTR1A, ACTR1B, ACTR2, ACTR3, ACTR3B, ACTR3C, ACTR5, ACVR1, ACVR1B, ACVR2A, ACVR2B, ACY1, ACYP1, ACYP2, ADA, ADAM10, ADAM17, ADAM19, ADAM22, ADAM8,
ADAM9, ADAMTS10, ADAMTS14, ADAMTS3, ADAMTS7, ADAMTSL4, ADAMTSL5, ADAP2, ADAR, ADARB1, ADAT1, ADAT2, ADAT3, ADCK2, ADCK5, ADCY3, ADCY7, ADCY9, ADD1, ADD3, ADGRA2, ADGRB3, ADGRD1, ADGRE3, ADGRE5,
ADGRG3, ADGRL1, ADGRV1, ADHFE1, ADI1, ADIPOR1, ADIPOR2, ADK, ADM2, ADNP, ADO, ADORA2A, ADORA2B, ADPRH, ADPRM, ADPRS, ADRA2B, ADSL, ADSS1, ADSS2, AEBP2, AEN, AFDN, AFF1, AFF4,
AFG1L, AFG2A, AFG2B, AFG3L2, AFMID, AFTPH, AGA, AGAP1, AGAP3, AGBL2, AGBL4, AGFG1, AGFG2, AGK, AGL, AGO1, AGO2, AGO3, AGO4, AGPAT1, AGPAT2, AGPAT3, AGPAT5, AGPS, AGRN,
AGTPBP1, AGTRAP, AHCTF1, AHCYL1, AHCYL2, AHDC1, AHI1, AHNAK2, AHSA2P, AIDA, AIFM2, AIG1, AIMP2, AIRIM, AJAP1, AJM1, AJUBA, AK1, AK2, AK3, AK4, AK6, AK7, AK9, AKAIN1,
AKAP1, AKAP10, AKAP11, AKAP17A, AKAP5, AKAP7, AKAP8, AKAP9, AKIP1, AKIRIN1, AKIRIN2, AKR1D1, AKR7A2, AKT1, AKT1S1, AKT3, ALAD, ALAS1, ALDH1A2, ALDH1B1, ALDH1L2, ALDH2, ALDH4A1, ALDH5A1, ALDH9A1,
ALDOA, ALDOC, ALG1, ALG11, ALG12, ALG2, ALG3, ALG5, ALG6, ALG8, ALG9, ALKBH2, ALKBH3, ALKBH4, ALKBH5, ALKBH6, ALMS1, ALOX12B, ALOX5, ALOXE3, ALS2CL, ALX4, ALYREF, AMACR, AMD1,
AMDHD2, AMER1, AMFR, AMH, AMIGO1, AMIGO2, AMIGO3, AMMECR1L, AMN1, AMOTL1, AMPD2, AMPD3, ANAPC10, ANAPC11, ANAPC16, ANAPC2, ANAPC4, ANAPC5, ANG, ANGEL1, ANGPTL4, ANK1, ANKEF1, ANKFY1, ANKH,
ANKHD1, ANKHD1-EIF4EBP3, ANKIB1, ANKLE2, ANKMY2, ANKRD10, ANKRD11, ANKRD12, ANKRD13A, ANKRD13B, ANKRD13C, ANKRD13C-DT, ANKRD13D, ANKRD16, ANKRD17, ANKRD18B, ANKRD23, ANKRD24, ANKRD28, ANKRD31, ANKRD33, ANKRD33B, ANKRD36, ANKRD36B, ANKRD37,
ANKRD39, ANKRD40, ANKRD46, ANKRD50, ANKRD52, ANKRD54, ANKRD6, ANKRD62, ANKRD63, ANKRD9, ANKS1A, ANKS3, ANKS6, ANKZF1, ANLN, ANO10, ANO6, ANO7, ANO8, ANO9, ANP32A, ANP32B, ANP32E, ANPEP, ANTKMT,
ANTXR2, ANTXRL, ANXA11, ANXA2, ANXA2R, ANXA4, ANXA5, ANXA6, ANXA7, AOPEP, AOX1, AP1AR, AP1G2, AP1S1, AP1S2, AP2A1, AP2A2, AP2B1, AP2M1, AP2S1, AP3B1, AP3B2, AP3D1, AP3M1, AP3M2,
AP3S2, AP4B1, AP4E1, AP4M1, AP5B1, AP5M1, AP5S1, AP5Z1, APAF1, APBA2, APBA3, APBB1, APBB2, APC, APC2, APEH, APEX2, APH1B, API5, APIP, APLF, APLP1, APLP2, APMAP, APOBEC3C,
APOBEC3D, APOE, APOLD1, APOO, APPBP2, APPL1, APPL2, APRT, APTX, AQP10, AQP3, AQP8, ARAP1, ARAP3, ARC, ARCN1, AREG, ARF1, ARF3, ARF4, ARF6, ARFGAP1, ARFGAP2, ARFGAP3, ARFGEF1,
ARFGEF2, ARFIP1, ARFIP2, ARFRP1, ARG2, ARHGAP1, ARHGAP12, ARHGAP21, ARHGAP22, ARHGAP26, ARHGAP28, ARHGAP29, ARHGAP33, ARHGAP4, ARHGAP40, ARHGAP45, ARHGAP5, ARHGDIA, ARHGEF1, ARHGEF10, ARHGEF10L, ARHGEF11, ARHGEF12, ARHGEF16, ARHGEF17,
ARHGEF18, ARHGEF19, ARHGEF2, ARHGEF3, ARHGEF37, ARHGEF4, ARHGEF40, ARHGEF6, ARID1A, ARID1B, ARID2, ARID3A, ARID3B, ARID3C, ARID4A, ARID5A, ARIH1, ARIH2, ARIH2OS, ARK2N, ARL1, ARL14EP, ARL15, ARL2, ARL2-SNX15,
ARL2BP, ARL3, ARL4A, ARL5A, ARL5B, ARL6IP1, ARL6IP4, ARL6IP5, ARL6IP6, ARL8A, ARL8B, ARMC10, ARMC2, ARMC5, ARMC6, ARMC7, ARMC9, ARMH1, ARMH3, ARMH4, ARNT, ARPC1A, ARPC1B, ARPC2, ARPC3,
ARPC4, ARPC4-TTLL3, ARPC5, ARPC5L, ARPP19, ARRB1, ARRB2, ARRDC2, ARRDC3, ARRDC4, ARSA, ARSD, ARSK, ART4, ART5, ARV1, ARVCF, ASAH1, ASAH2B, ASAP1, ASAP2, ASB1, ASB13, ASB3, ASB6,
ASCC1, ASCC2, ASCC3, ASCL5, ASF1A, ASF1B, ASH1L, ASH2L, ASIC1, ASIC4, ASL, ASMTL, ASNS, ASPDH, ASPH, ASPHD1, ASPNAT, ASPSCR1, ASRGL1, ASS1, ASTE1, ASXL1, ASXL2, ATAD1, ATAD2,
ATAD2B, ATAD3A, ATAD3B, ATAD5, ATAT1, ATE1, ATF1, ATF2, ATF3, ATF4, ATF5, ATF7, ATF7-NPFF, ATF7IP2, ATG10, ATG12, ATG13, ATG14, ATG16L1, ATG16L2, ATG2A, ATG4B, ATG4D, ATG5, ATG7,
ATG9A, ATIC, ATL1, ATL2, ATL3, ATMIN, ATN1, ATOSB, ATOX1, ATP10D, ATP11A, ATP11B, ATP13A2, ATP13A3, ATP13A4, ATP1A1, ATP1A3, ATP23, ATP2A2, ATP2A3, ATP2B1, ATP2B4, ATP2C1, ATP2C2, ATP4A,
ATP5F1A, ATP5F1B, ATP5F1C, ATP5F1D, ATP5F1E, ATP5IF1, ATP5MC3, ATP5ME, ATP5MK, ATP5PD, ATP5PF, ATP6AP1, ATP6AP1L, ATP6V0A1, ATP6V0A2, ATP6V0C, ATP6V0D1, ATP6V0E1, ATP6V1A, ATP6V1B2, ATP6V1C1, ATP6V1E2, ATP6V1F, ATP6V1G1, ATP7A,
ATP7B, ATP8A1, ATP8A2, ATP8B3, ATP9B, ATPAF1, ATPAF2, ATPSCKMT, ATR, ATRAID, ATRIP, ATRN, ATXN1, ATXN10, ATXN1L, ATXN2, ATXN2L, ATXN7L1, ATXN7L3, ATXN7L3B, AUH, AUNIP, AUP1, AURKB, AVEN,
AVL9, AVPI1, AXIN1, AXIN2, AXL, AZI2, AZU1, B3GALNT2, B3GALT4, B3GALT6, B3GAT3, B3GLCT, B3GNT2, B3GNT3, B3GNT4, B3GNT5, B4GALNT1, B4GALT1, B4GALT3, B4GALT4, B4GALT5, B4GALT7, B9D1, BABAM2, BACH1,
BACH2, BAD, BAG1, BAG2, BAG3, BAG4, BAG5, BAG6, BAHCC1, BAHD1, BAIAP2, BAIAP2L1, BAIAP3, BAMBI, BAP1, BAP18, BARD1, BARHL1, BAX, BAZ1A, BAZ1B, BAZ2A, BBC3, BBIP1, BBLN,
BBOF1, BBS1, BBS10, BBS12, BBS2, BBS7, BBS9, BCAP29, BCAP31, BCAR1, BCAR3, BCAS4, BCAT1, BCAT2, BCCIP, BCDIN3D, BCKDHA, BCKDHB, BCKDK, BCL2, BCL2L1, BCL2L11, BCL2L12, BCL2L13, BCL2L2,
BCL3, BCL6, BCL7B, BCL7C, BCL9L, BCLAF1, BCOR, BCORL1, BECN1, BEND3, BEND6, BEND7, BET1L, BEX4, BFAR, BFSP1, BHLHE40, BICD1, BICD2, BICDL1, BICRA, BICRAL, BIN1, BIN3, BIRC2,
BIRC5, BIRC6, BIVM, BLM, BLMH, BLOC1S1, BLOC1S2, BLOC1S3, BLOC1S4, BLOC1S5, BLOC1S5-TXNDC5, BLOC1S6, BLTP1, BLTP2, BLTP3A, BLTP3B, BLVRA, BLVRB, BMF, BMI1, BMP1, BMP2K, BMP6, BMP8A, BMP8B,
BMPR1A, BMPR2, BMS1, BNIP2, BNIP3, BNIP3L, BOD1L1, BOLA1, BOLA3, BOP1, BORA, BORCS5, BORCS8, BPHL, BPNT2, BPTF, BRAF, BRAP, BRCA2, BRCC3, BRD1, BRD10, BRD2, BRD3, BRD3OS,
BRD4, BRD7, BRD9, BRF2, BRI3, BRI3BP, BRICD5, BRIX1, BRK1, BRMS1, BROX, BRPF1, BRPF3, BRSK2, BRWD1, BSCL2, BSDC1, BSG, BTAF1, BTBD1, BTBD10, BTBD19, BTBD2, BTBD7, BTBD9,
BTD, BTF3L4, BTG1, BTG2, BTG3, BTG4, BUB1, BUB1B, BUB3, BUD13, BUD23, BUD31, BZW1, BZW2, C10orf143, C10orf53, C11orf21, C11orf24, C11orf68, C11orf71, C11orf91, C11orf96, C11orf98, C12orf76, C14orf39,
C14orf93, C15orf40, C15orf61, C16orf46, C16orf86, C16orf95, C17orf100, C17orf58, C17orf75, C18orf32, C18orf54, C19orf25, C19orf38, C19orf44, C19orf47, C19orf48P, C19orf53, C19orf67, C19orf73, C1GALT1C1, C1GALT1C1L, C1orf105, C1orf159, C1orf167, C1orf174,
C1orf21, C1orf232, C1orf35, C1orf50, C1orf52, C1orf53, C1orf56, C1QBP, C1QL1, C1QL4, C1QTNF6, C1RL, C2, C20orf204, C21orf58, C21orf91, C22orf46P, C2CD2, C2CD2L, C2CD3, C2CD4B, C2CD5, C2orf15, C2orf42, C2orf68,
C2orf69, C2orf76, C2orf81, C2orf92, C3, C3orf18, C3orf38, C3orf52, C3orf70, C3orf80, C3orf86P, C4orf33, C4orf36, C4orf46, C5orf24, C5orf63, C6orf120, C6orf47, C6orf62, C7orf25, C8G, C8orf33, C8orf58, C8orf76, C8orf82,
C8orf88, C9, C9orf40, C9orf43, C9orf78, C9orf85, CA1, CA11, CA12, CA5B, CA8, CAAP1, CAB39, CAB39L, CABIN1, CABLES2, CABP1, CACFD1, CACNA1G, CACNA2D4, CACNB1, CACNG7, CACTIN, CACUL1, CACYBP,
CAD, CADM1, CADM4, CADPS2, CAGE1, CALB1, CALB2, CALCOCO2, CALM1, CALM2, CALM3, CALR, CALR3, CALU, CALY, CAMK1, CAMK1D, CAMK2G, CAMK2N1, CAMK2N2, CAMKMT, CAMLG, CAMSAP1, CAMSAP2, CAMSAP3,
CAMTA1, CAMTA2, CAND1, CAND2, CANT1, CANX, CAP1, CAPG, CAPN1, CAPN10, CAPN12, CAPN14, CAPN15, CAPN5, CAPN7, CAPNS1, CAPRIN1, CAPRIN2, CAPS2, CAPZA1, CAPZB, CARD10, CARD19, CARD8, CARHSP1,
CARINH, CARM1, CARMIL1, CARMIL3, CARNMT1, CARS1, CARS2, CASK, CASKIN1, CASKIN2, CASP2, CASP3, CASP6, CASP9, CASS4, CASTOR1, CASTOR3P, CASZ1, CAT, CATSPERD, CATSPERG, CATSPERQ, CAV1, CAVIN1, CBARP,
CBFA2T2, CBFA2T3, CBFB, CBL, CBLC, CBLL1, CBLN3, CBR1, CBX1, CBX2, CBX3, CBX4, CBX5, CBX6, CBX7, CBX8, CBY1, CC2D1A, CC2D1B, CC2D2B, CCAR2, CCDC102A, CCDC102B, CCDC106, CCDC107,
CCDC110, CCDC112, CCDC116, CCDC12, CCDC120, CCDC121, CCDC124, CCDC125, CCDC126, CCDC127, CCDC13, CCDC134, CCDC136, CCDC137, CCDC138, CCDC148, CCDC15, CCDC157, CCDC17, CCDC18, CCDC186, CCDC24, CCDC25, CCDC3, CCDC34,
CCDC39, CCDC40, CCDC42, CCDC43, CCDC57, CCDC6, CCDC63, CCDC68, CCDC69, CCDC7, CCDC71L, CCDC77, CCDC78, CCDC8, CCDC82, CCDC83, CCDC85A, CCDC85B, CCDC85C, CCDC86, CCDC88A, CCDC88B, CCDC88C, CCDC9, CCDC91,
CCDC92, CCDC97, CCDC9B, CCHCR1, CCL27, CCM2, CCN1, CCNB1, CCNC, CCND1, CCND2, CCND3, CCNDBP1, CCNE1, CCNE2, CCNF, CCNG1, CCNG2, CCNH, CCNI, CCNJ, CCNK, CCNL1, CCNL2, CCNO,
CCNQ, CCNT1, CCNT2, CCNY, CCNYL1, CCP110, CCPG1, CCRL2, CCSAP, CCSER2, CCT2, CCT4, CCT5, CCT6A, CCT6B, CCT7, CD151, CD164, CD164L2, CD19, CD226, CD2AP, CD320, CD44, CD46,
CD55, CD58, CD59, CD63, CD72, CD83, CD99L2, CDADC1, CDAN1, CDC14A, CDC14B, CDC20B, CDC25A, CDC25B, CDC25C, CDC26, CDC27, CDC34, CDC37, CDC37L1, CDC40, CDC42, CDC42BPA, CDC42BPG, CDC42EP1,
CDC42EP2, CDC42EP4, CDC42SE1, CDC45, CDC6, CDC73, CDCA4, CDCA5, CDCA8, CDCP1, CDH15, CDH24, CDHR2, CDHR3, CDK11A, CDK11B, CDK13, CDK17, CDK18, CDK19, CDK2, CDK20, CDK2AP2, CDK4, CDK5,
CDK5R1, CDK5RAP1, CDK5RAP3, CDK6, CDK9, CDKL1, CDKL3, CDKL5, CDKN1A, CDKN1B, CDKN1C, CDKN2AIP, CDKN2C, CDKN2D, CDKN3, CDNF, CDR2, CDR2L, CDS1, CDS2, CDT1, CDV3, CDYL, CEBPA, CEBPB,
CELA2B, CELF1, CELF2, CELF5, CELF6, CELSR2, CELSR3, CEMIP, CEMIP2, CEMP1, CENATAC, CEND1, CENPA, CENPB, CENPBD1P, CENPE, CENPH, CENPI, CENPM, CENPN, CENPO, CENPP, CENPQ, CENPS, CENPT,
CENPU, CENPV, CENPW, CEP104, CEP120, CEP131, CEP135, CEP164, CEP170, CEP170B, CEP19, CEP192, CEP20, CEP250, CEP295, CEP350, CEP43, CEP55, CEP57, CEP57L1, CEP68, CEP70, CEP72, CEP76, CEP78,
CEP83, CEP85, CEP95, CERCAM, CERK, CERS1, CERS2, CERS4, CERS5, CERS6, CES2, CETN2, CFAP184, CFAP20, CFAP20DC, CFAP210, CFAP221, CFAP251, CFAP263, CFAP298-TCP10L, CFAP410, CFAP418, CFAP43, CFAP52, CFAP54,
CFAP57, CFAP68, CFAP69, CFAP74, CFAP77, CFAP96, CFAP97, CFAP97D1, CFAP99, CFL1, CFL2, CFLAR, CGB7, CGGBP1, CGN, CGRRF1, CHAC2, CHADL, CHAF1A, CHAF1B, CHAMP1, CHCHD1, CHCHD10, CHCHD2, CHCHD3,
CHCHD4, CHCHD6, CHCHD7, CHCT1, CHD1, CHD1L, CHD2, CHD4, CHD6, CHD7, CHD9, CHERP, CHFR, CHIC2, CHKA, CHKB-CPT1B, CHLSN, CHML, CHMP1A, CHMP1B, CHMP2A, CHMP2B, CHMP3, CHMP4B, CHMP4C,
CHMP5, CHMP6, CHN1, CHP1, CHP2, CHPF, CHPF2, CHPT1, CHRAC1, CHRNA5, CHRNB1, CHRNB2, CHST10, CHST11, CHST12, CHST6, CHSY1, CHTF18, CHTF8, CHTOP, CIAO1, CIAO2A, CIAO2B, CIAO3, CIAPIN1,
CIB1, CIB2, CIBAR1, CIC, CILK1, CINP, CIP2A, CIPC, CIRBP, CIRSR, CISD1, CISD2, CISD3, CISH, CITED1, CITED2, CITED4, CIZ1, CKAP2, CKAP2L, CKAP5, CKB, CKLF, CKLF-CMTM1, CKS1B,
CKS2, CLASP2, CLASRP, CLBA1, CLCC1, CLCN2, CLCN3, CLCN4, CLCN5, CLCN6, CLCN7, CLCNKA, CLDN15, CLDN23, CLDN6, CLDND1, CLEC16A, CLGN, CLHC1, CLIC1, CLIC3, CLIC4, CLINT1, CLIP1, CLIP2,
CLK1, CLK3, CLK4, CLMB, CLOCK, CLP1, CLPP, CLPTM1, CLPTM1L, CLPX, CLSPN, CLSTN1, CLTA, CLTB, CLTC, CLTCL1, CLUH, CLYBL, CMBL, CMC1, CMC2, CMC4, CMIP, CMPK1, CMPK2,
CMTM4, CMTR1, CNBD2, CNBP, CNEP1R1, CNGA1, CNGA4, CNIH1, CNIH2, CNIH3, CNIH4, CNKSR1, CNKSR3, CNN2, CNNM2, CNNM3, CNNM4, CNOT10, CNOT11, CNOT12, CNOT2, CNOT4, CNOT6, CNOT6L, CNOT7,
CNOT8, CNOT9, CNP, CNPPD1, CNPY2, CNPY4, CNST, CNTD1, CNTFR, CNTRL, CNTROB, COA1, COA3, COA5, COA6, COA7, COA8, COCH, COG1, COG2, COG3, COG8, COIL, COL16A1, COL18A1,
COL20A1, COL23A1, COL27A1, COL9A2, COL9A3, COLEC11, COLGALT1, COMMD1, COMMD10, COMMD2, COMMD3, COMMD3-BMI1, COMMD4, COMMD7, COMMD8, COMT, COMTD1, COP1, COPB1, COPG2, COPRS, COPS5, COPS6, COPS7A, COPS7B,
COPS8, COPS9, COPZ1, COQ10A, COQ10B, COQ2, COQ5, COQ6, COQ7, COQ8A, COQ8B, COQ9, CORO1A, CORO1B, CORO1C, CORO2A, CORO6, CORO7, COTL1, COX10, COX15, COX17, COX18, COX19, COX20,
COX4I2, COX5A, COX5B, COXFA4, CPAMD8, CPAP, CPD, CPEB2, CPEB3, CPED1, CPLANE2, CPM, CPNE1, CPNE2, CPNE5, CPNE7, CPNE8, CPOX, CPPED1, CPQ, CPS1, CPSF1, CPSF2, CPSF3, CPSF4,
CPSF6, CPSF7, CPT1A, CPT1C, CPT2, CPTP, CPZ, CR1L, CR2, CRABP2, CRACD, CRACR2A, CRACR2B, CRADD, CRAMP1, CRAT, CRBN, CREB1, CREB3, CREB3L4, CREBBP, CREBL2, CREBRF, CREG1, CREG2,
CRELD1, CRELD2, CREM, CRIP1, CRIP2, CRIPAK, CRISPLD2, CRKL, CRLF1, CRLF3, CRLS1, CROT, CRPPA, CRTAP, CRTC1, CRTC2, CRTC3, CRY1, CRY2, CRYBG1, CRYBG3, CRYL1, CS, CSE1L, CSGALNACT2,
CSK, CSKMT, CSNK1A1, CSNK1D, CSNK1E, CSNK1G1, CSNK1G2, CSNK2A1, CSNK2A2, CSNK2B, CSPG4, CSPP1, CSRNP1, CSRNP2, CSRP2, CSTB, CT62, CTBP2, CTBS, CTC1, CTCF, CTCFL, CTDNEP1, CTDP1, CTDSP1,
CTDSP2, CTDSPL, CTDSPL2, CTF1, CTH, CTHRC1, CTNNA1, CTNNBIP1, CTNNBL1, CTNS, CTPS2, CTR9, CTSA, CTSB, CTSC, CTSH, CTSL, CTSV, CTSZ, CTTN, CTTNBP2NL, CTU2, CTXN1, CUEDC1, CUEDC2,
CUL3, CUL4A, CUL4B, CUL5, CUL7, CUL9, CUTA, CUTC, CUX1, CWC15, CWC25, CXCL2, CXCL3, CXorf38, CXorf58, CXXC5, CYB561, CYB561A3, CYB561D1, CYB561D2, CYB5D1, CYB5D2, CYB5R3, CYB5R4, CYB5R5,
CYBA, CYBC1, CYBRD1, CYC1, CYCS, CYFIP1, CYFIP2, CYLD, CYP20A1, CYP26A1, CYP2E1, CYP2R1, CYP2S1, CYP39A1, CYP46A1, CYP4V2, CYP51A1, CYREN, CYRIB, CYSRT1, CYSTM1, CYTH1, CYTH3, CZIB, D2HGDH,
DAB1, DAB2, DACT3, DAGLA, DAGLB, DALRD3, DAO, DAP, DAPK1, DAPK2, DAPK3, DAXX, DAZAP1, DBF4, DBI, DBNDD1, DBNDD2, DBNL, DBP, DBR1, DCAF1, DCAF11, DCAF12, DCAF13, DCAF15,
DCAF16, DCAF17, DCAF5, DCAF6, DCAF7, DCAF8, DCAKD, DCBLD1, DCBLD2, DCDC2, DCHS2, DCK, DCLRE1A, DCLRE1B, DCLRE1C, DCP1A, DCP1B, DCP2, DCPH1, DCTD, DCTN2, DCTN5, DCTN6, DCUN1D1, DCUN1D2,
DCUN1D3, DCUN1D4, DCUN1D5, DCXR, DDAH2, DDB1, DDB2, DDHD1, DDI2, DDIT3, DDIT4, DDN, DDOST, DDX1, DDX10, DDX19A, DDX19B, DDX23, DDX24, DDX39A, DDX3X, DDX41, DDX42, DDX46, DDX47,
DDX49, DDX5, DDX50, DDX51, DDX52, DDX54, DDX55, DDX59, DDX6, DDX60L, DEAF1, DECR1, DECR2, DEDD, DEDD2, DEF6, DEF8, DEGS1, DEK, DELE1, DENND10, DENND1A, DENND1B, DENND2B, DENND4A,
DENND4B, DENND5A, DENND5B, DENND6A, DENND6B, DENR, DEPDC1, DEPDC1B, DEPDC4, DEPDC5, DEPDC7, DEPTOR, DERA, DERL1, DERL2, DERL3, DERPC, DESI1, DESI2, DEXI, DFFB, DGAT1, DGCR2, DGCR6L, DGCR8,
DGKA, DGKD, DGKE, DGKQ, DGKZ, DGLUCY, DHCR24, DHCR7, DHDDS, DHDH, DHFR, DHH, DHODH, DHRS1, DHRS11, DHRS12, DHRS13, DHRS3, DHRS4, DHRS7, DHTKD1, DHX15, DHX16, DHX29, DHX30,
DHX33, DHX34, DHX35, DHX40, DHX57, DIAPH1, DIAPH3, DIDO1, DIMT1, DIO1, DIP2A, DIPK1A, DIPK1B, DIPK2A, DIRAS1, DIS3L2, DISP2, DISP3, DIXDC1, DKC1, DKKL1, DLC1, DLD, DLEU1, DLG3,
DLG4, DLG5, DLGAP3, DLL1, DLL4, DLST, DLX1, DLX2, DLX4, DMAC2L, DMAP1, DMGDH, DMRTA2, DMTF1, DMTN, DMWD, DMXL2, DNAAF1, DNAAF10, DNAAF3, DNAAF5, DNAAF6, DNAAF8, DNAAF9, DNAH14,
DNAH2, DNAH8, DNAI4, DNAI7, DNAJA1, DNAJA2, DNAJA3, DNAJB11, DNAJB12, DNAJB14, DNAJB2, DNAJB4, DNAJB5, DNAJB6, DNAJC1, DNAJC10, DNAJC11, DNAJC13, DNAJC14, DNAJC16, DNAJC17, DNAJC19, DNAJC2, DNAJC21, DNAJC24,
DNAJC25, DNAJC25-GNG10, DNAJC27, DNAJC28, DNAJC3, DNAJC30, DNAJC4, DNAJC5, DNAJC6, DNAL1, DNAL4, DNASE1, DNASE1L1, DNASE1L2, DNASE2, DND1, DNER, DNLZ, DNM1, DNM1L, DNM2, DNM3, DNMBP, DNMT1, DNMT3A,
DNMT3B, DNPEP, DNPH1, DNTTIP1, DOCK11, DOCK2, DOCK3, DOCK4, DOCK6, DOCK7, DOCK8, DOCK9, DOK1, DOK3, DOK4, DOLK, DONSON, DOP1A, DOP1B, DORIP1, DOT1L, DPCD, DPF1, DPF2, DPH1,
DPH3, DPH5, DPH6, DPH7, DPM1, DPM2, DPP3, DPP7, DPP8, DPP9, DPY19L3, DPY19L4, DPY30, DPYD, DPYSL2, DPYSL4, DR1, DRAM1, DRAM2, DRAP1, DRC10, DRC4, DRC5, DRC8, DRC9,
DRD4, DRG1, DRG2, DSC2, DSCC1, DSG2, DSN1, DST, DSTN, DSTYK, DTD1, DTD2, DTNB, DTNBP1, DTWD1, DTWD2, DTX2, DTX3L, DTYMK, DUS1L, DUS2, DUS3L, DUSP1, DUSP10, DUSP12,
DUSP14, DUSP16, DUSP18, DUSP23, DUSP26, DUSP3, DUSP4, DUSP5, DUSP7, DUSP8, DUSP9, DVL1, DVL2, DVL3, DXO, DYDC2, DYM, DYNC1H1, DYNC1I1, DYNC1LI1, DYNC1LI2, DYNC2H1, DYNC2I1, DYNC2I2, DYNLL1,
DYNLRB1, DYNLT1, DYNLT2, DYNLT2B, DYNLT3, DYNLT4, DYRK1A, DYRK1B, DYRK3, DYRK4, DYSF, DZIP3, E2F1, E2F2, E2F3, E2F4, E2F5, E2F6, E2F7, E2F8, E4F1, EAF1, EAF2, EAPP, EARS2,
EBAG9, EBF1, EBF2, EBI3, EBPL, ECD, ECE1, ECE2, ECH1, ECHDC1, ECHDC2, ECI1, ECI2, ECSIT, EDARADD, EDC4, EDEM1, EDEM2, EDEM3, EDF1, EDRF1, EEA1, EED, EEF1A1, EEF1A2,
EEF1AKMT2, EEF1AKMT4, EEF1AKMT4-ECE2, EEF1B2, EEF1D, EEF1E1, EEF1G, EEF2, EEF2K, EEFSEC, EEIG1, EEIG2, EEPD1, EFCAB11, EFCAB12, EFCAB13, EFCAB14, EFEMP2, EFHB, EFHC1, EFHD1, EFHD2, EFL1, EFNA1, EFNA3,
EFNA4, EFNB2, EFR3A, EFR3B, EGFL7, EGLN2, EGR1, EGR2, EGR3, EGR4, EHBP1L1, EHD1, EHD2, EHD3, EHD4, EHHADH, EHMT1, EHMT2, EI24, EIF1, EIF1AX, EIF1B, EIF2A, EIF2AK1, EIF2AK2,
EIF2AK4, EIF2B1, EIF2B3, EIF2B4, EIF2B5, EIF2D, EIF2S2, EIF2S3, EIF3A, EIF3B, EIF3D, EIF3G, EIF3H, EIF3J, EIF3K, EIF3L, EIF3M, EIF4A1, EIF4A2, EIF4A3, EIF4B, EIF4E2, EIF4EBP1, EIF4EBP2, EIF4EBP3,
EIF4ENIF1, EIF4G1, EIF4G3, EIF4H, EIF5, EIF5A, EIF5A2, EIF5B, EIF6, EIPR1, ELAC1, ELAPOR2, ELAVL1, ELAVL3, ELF1, ELF2, ELF4, ELK3, ELK4, ELL, ELMOD1, ELMOD2, ELOB, ELOF1, ELOVL1,
ELOVL2, ELOVL3, ELOVL6, ELOVL7, ELP1, ELP2, ELP5, ELP6, EMC1, EMC10, EMC2, EMC3, EMC6, EMC7, EMC8, EMC9, EMD, EME2, EMG1, EMID1, EML2, EML3, EML4, EML5, EML6,
EMP2, EMP3, EN2, ENAM, ENDOD1, ENDOG, ENDOV, ENGASE, ENHO, ENKD1, ENKUR, ENO1, ENO3, ENOPH1, ENOSF1, ENOX2, ENPP3, ENTPD2, ENTPD3, ENTPD4, ENTPD5, ENTPD6, ENTPD7, ENTPD8, ENTR1,
ENTREP3, EOGT, EOLA2, EP300, EP400, EP400P1, EPAS1, EPB41, EPB41L2, EPB41L4A, EPB41L4B, EPB41L5, EPC2, EPG5, EPHA2, EPHA7, EPHB2, EPHB4, EPHB6, EPHX1, EPHX2, EPHX3, EPM2A, EPM2AIP1, EPN1,
EPOR, EPPK1, EPS15, EPS15L1, EPS8L2, ERBB2, ERBIN, ERC1, ERCC1, ERCC4, ERCC6L2, ERCC8, ERF, ERFE, ERG28, ERGIC1, ERGIC3, ERI2, ERI3, ERICH6, ERLEC1, ERLIN1, ERLIN2, ERMAP, ERMARD,
ERMP1, ERN1, ERN2, ERO1A, ERO1B, ERP29, ERRFI1, ERVK3-1, ESAM, ESCO1, ESD, ESF1, ESPL1, ESPN, ESR1, ESR2, ESRP2, ESRRA, ESS2, ESYT1, ESYT2, ETF1, ETFA, ETFB, ETFBKMT,
ETFDH, ETFRF1, ETHE1, ETNK1, ETNK2, ETS1, ETS2, ETV2, ETV3, ETV4, ETV5, ETV6, EVI5, EVL, EVPL, EWSR1, EXD1, EXD2, EXD3, EXO1, EXO5, EXOC1, EXOC2, EXOC3, EXOC3L1,
EXOC3L2, EXOC3L4, EXOC6B, EXOC7, EXOG, EXOSC1, EXOSC10, EXOSC3, EXOSC4, EXOSC5, EXOSC6, EXT1, EXT2, EXTL2, EXTL3, EZH1, EZH2, EZR, F11R, F12, F2R, F2RL3, F3, F8, FA2H,
FAABTP, FAAP20, FABP5, FADD, FADS1, FADS2, FADS3, FAF1, FAF2, FAHD1, FAHD2A, FAM110A, FAM111A, FAM114A1, FAM114A2, FAM117A, FAM120A, FAM120AOS, FAM131A, FAM131C, FAM133B, FAM13A, FAM149B1, FAM161A, FAM161B,
FAM162A, FAM162B, FAM167A, FAM168A, FAM168B, FAM171A2, FAM174C, FAM177A1, FAM181B, FAM184A, FAM185A, FAM187A, FAM193A, FAM193B, FAM199X, FAM20B, FAM216A, FAM217B, FAM219A, FAM220A, FAM222A, FAM222B, FAM227A, FAM227B, FAM234A,
FAM234B, FAM241A, FAM241B, FAM24B, FAM3A, FAM3C, FAM47E, FAM50B, FAM53A, FAM53B, FAM53C, FAM76A, FAM76B, FAM78A, FAM78B, FAM86B1, FAM86C1P, FAM89A, FAM89B, FAM8A1, FAN1, FANCA, FANCB, FANCC, FANCD2,
FANCE, FANCG, FANCI, FANCL, FANCM, FANK1, FAR1, FAR2, FARP2, FARS2, FASN, FASTK, FASTKD3, FASTKD5, FAT1, FAU, FAXDC2, FBF1, FBH1, FBL, FBLN2, FBRS, FBRSL1, FBXL12, FBXL13,
FBXL14, FBXL15, FBXL16, FBXL17, FBXL18, FBXL2, FBXL20, FBXL3, FBXL5, FBXL8, FBXL9P, FBXO11, FBXO15, FBXO17, FBXO2, FBXO21, FBXO22, FBXO28, FBXO30, FBXO31, FBXO32, FBXO33, FBXO34, FBXO36, FBXO4,
FBXO41, FBXO42, FBXO44, FBXO45, FBXO46, FBXO48, FBXO5, FBXO6, FBXO7, FBXW11, FBXW2, FBXW5, FBXW8, FBXW9, FCGRT, FCHO1, FCHO2, FCHSD1, FCHSD2, FCSK, FDFT1, FDX1, FDX2, FECH, FEM1B,
FERMT3, FES, FEZ1, FGD4, FGD6, FGF11, FGF13, FGF18, FGF19, FGF2, FGF22, FGF5, FGF9, FGFR1OP2, FGFR2, FGFR3, FGFR4, FGFRL1, FH, FHDC1, FHIP1A, FHIP1B, FHIP2A, FHIP2B, FHL2,
FHL3, FHOD1, FIBCD1, FIBP, FICD, FIG4, FILIP1L, FIP1L1, FIS1, FITM2, FIZ1, FJX1, FKBP10, FKBP14, FKBP15, FKBP1A, FKBP2, FKBP3, FKBP4, FKBP7, FKBP8, FKBP9, FKBPL, FKTN, FLCN,
FLII, FLNA, FLNB, FLNC, FLOT1, FLOT2, FLT3LG, FLVCR1, FLYWCH1, FLYWCH2, FMC1, FMN1, FMNL1, FMNL2, FMNL3, FMO5, FMR1, FN3K, FN3KRP, FNBP1, FNBP1L, FNBP4, FNDC10, FNDC11, FNDC3A,
FNDC3B, FNDC4, FNDC8, FNIP1, FNIP2, FNTA, FOS, FOSB, FOSL1, FOSL2, FOXA1, FOXA3, FOXD3, FOXH1, FOXJ1, FOXJ2, FOXJ3, FOXK1, FOXK2, FOXL2, FOXL2NB, FOXM1, FOXN2, FOXN3, FOXO1,
FOXO3, FOXO6, FOXP1, FOXRED1, FOXRED2, FPGT, FRAT1, FRAT2, FREY1, FRG1, FRMD5, FRMD6, FRMD8, FRMPD1, FRS2, FRS3, FRY, FRZB, FSAF1, FSCN1, FSD1L, FSIP1, FST, FSTL3, FTCDNL1,
FTH1, FTL, FUBP1, FUBP3, FUCA1, FUCA2, FUNDC2, FUOM, FURIN, FUS, FUT4, FUZ, FXR1, FXR2, FXYD2, FXYD5, FXYD7, FYCO1, FYN, FYRD1, FYTTD1, FZD1, FZD2, FZD3, FZD4,
FZD5, FZD7, FZD8, FZD9, FZR1, G0S2, G2E3, G3BP1, G3BP2, G6PC3, G6PD, GAA, GAB1, GAB2, GABARAP, GABBR2, GABPA, GABPB1, GABRB3, GABRE, GABRQ, GAD1, GADD45A, GADD45B, GADD45G,
GADD45GIP1, GAK, GALE, GALK1, GALNS, GALNT1, GALNT10, GALNT11, GALNT12, GALNT18, GALNT2, GALNT4, GALNT6, GALNT7, GALT, GAMT, GAN, GANAB, GAPDH, GAPVD1, GAREM1, GAREM2, GARIN5A, GARNL3, GARRE1,
GART, GAS2, GAS2L1, GAS2L3, GATA1, GATA2, GATA4, GATA6, GATAD1, GATAD2A, GATAD2B, GATC, GATD1, GATM, GBA1, GBA2, GBGT1, GBX1, GBX2, GCAT, GCC1, GCFC2, GCH1, GCHFR, GCK,
GCKR, GCLC, GCLM, GCN1, GCNT1, GCSH, GDE1, GDF1, GDF11, GDF15, GDF2, GDF5, GDF9, GDI1, GDPD1, GDPD5, GDPGP1, GEMIN4, GEMIN5, GEMIN6, GEMIN7, GEMIN8, GEN1, GET1, GET4,
GFER, GFI1, GFI1B, GFOD1, GFPT1, GFPT2, GFY, GGACT, GGCT, GGCX, GGH, GGNBP2, GGPS1, GGT1, GGT7, GHITM, GID4, GID8, GIGYF1, GIGYF2, GINM1, GINS3, GINS4, GIPC1, GIPC2,
GIPC3, GIT1, GIT2, GJA3, GJC2, GJC3, GK, GK5, GKAP1, GLB1, GLB1L, GLCCI1, GLCE, GLE1, GLG1, GLI2, GLI4, GLIS1, GLIS2, GLMN, GLO1, GLOD4, GLRX2, GLRX3, GLS,
GLT8D1, GLT8D2, GLTP, GLUD1, GLUD2, GLUL, GLYCTK, GLYR1, GMCL1, GMDS, GMEB1, GMEB2, GMFB, GMFG, GMNN, GMPPA, GMPPB, GMPR, GMPS, GNA11, GNA12, GNA13, GNAI2, GNAI3, GNAO1,
GNAQ, GNAS, GNAT2, GNAZ, GNB1, GNB1L, GNB2, GNB4, GNE, GNG10, GNG12, GNG13, GNG3, GNG5, GNG7, GNL2, GNL3, GNMT, GNPAT, GNPDA1, GNPDA2, GNPNAT1, GNPTAB, GNPTG, GNS,
GOLGA1, GOLGA2, GOLGA3, GOLGA4, GOLGA5, GOLGA7, GOLGA7B, GOLGA8A, GOLIM4, GOLPH3, GON4L, GON7, GORASP1, GORASP2, GOSR2, GOT2, GP1BB, GP6, GPAA1, GPAM, GPANK1, GPAT3, GPAT4, GPATCH2L, GPATCH8
